TEMSIROLIMUS
Homo sapiens, Probes & Drugs

Targets (7):
- ABCB11 (ATP binding cassette subfamily B member 11): biochemical pActivity 5.54; cellular pActivity 5.57
- ABCC2 (ATP binding cassette subfamily C member 2): cellular pActivity 4.75
- ABCC3 (ATP binding cassette subfamily C member 3): cellular pActivity 4.14
- ABCC4 (ATP binding cassette subfamily C member 4 (PEL blood group)): cellular pActivity 4.36
- FKBP1A (FKBP prolyl isomerase 1A): inhibitor; drug target
- MTOR (mechanistic target of rapamycin kinase): inhibitor; biochemical pActivity 5.8; cellular pActivity 5.75
- SLC18A2 (solute carrier family 18 member A2): biochemical pActivity 4.92
